Organism: Mus musculus
Source: CellMarker 2.0
Tissue: Small intestine
Condition: normal

Marker genes (2):
- Abcg2 (ATP binding cassette subfamily G member 2 (Junior blood group)): experiment (PMID 22134889)
- Lgr5 (leucine rich repeat containing G protein coupled receptor 5): experiment (PMID 17934449)

Cell type: Small intestinal stem cell, Small intestine
Cell Ontology: CL:0000034
Papers: Identification of stem cells in small intestine and colon by marker gene Lgr5. Nature 2007 (PMID 17934449) | Abcg2 expression marks tissue-specific stem cells in multiple organs in a mouse progeny tracking model. Stem cells (Dayton, Ohio) 2011 (PMID 22134889)
